# BL8736 (PRCC)

Organism: Homo sapiens
Source: Harmonizome dataset NURSA Protein Complexes
Set type: protein complex
Association: protein-protein complex associations by identification of protein in complex recovered using IP-MS
Measurement: protein complex by immuno-precipitation followed by mass spectrometry

Genes (216):
AHNAK, PRCC, RPS28, C4B, SRRM2, CSNK1A1L, CCT3, HNRNPH1, WNK1, PRMT1, CWC15, HDAC1, TXN, BCAS2, U2AF1, ARAF, KIFC3, CREB5, CNOT9, DNTTIP1, ALDH6A1, GPN1, AKAP8L, OCRL, MIDEAS,
SCRIB, LOXL2, CNOT2, KCTD5, THUMPD1, HSPA2, EPRS1, PBRM1, TUBB, HNRNPM, HSD17B4, TRIM28, ALMS1, KNSTRN, PRPF8, CROCC, CUL4A, EEF1A2, DYNC1H1, RUVBL1, FOXK1, ISY1, ACTG2, SERPINH1, DDX3Y,
BCL7B, KARS1, RCN1, NCOR1, SEC13, KCTD2, PHGDH, FHL3, P3H1, TOP2A, CCT5, AKR7A2, NOS1AP, SF3B1, IQGAP1, PCBP1, HOXB3, HSPA4L, RPS3, RBBP7, RIF1, AQR, CTNND1, CCT8, RPL11,
HK2, ATR, ZNF324, CNOT1, CDC5L, HSPA9, PCF11, RPS19, HSPA5, TUBA3E, CLP1, HSPA1L, HSP90AB1, CLTCL1, PRDX1, CCAR2, PLOD3, DGCR8, HSPB1, HNRNPR, PRSS12, CNOT12, RPL13, NOLC1, SACK1A,
BEND3, TAF1C, RPS8, ARID3C, RBM33, LURAP1, ANKHD1-EIF4EBP3, PPP2R2A, SGIP1, KDM1A, JUN, NPM1, HYOU1, HSP90B1, RBBP4, UBA52, PLD3, FLG, TUBB6, SNRNP200, UBAP2L, PHETA2, RPLP0, SNRPA1, RPS15A,
ATF2, CSNK1A1, AKAP8, TUBA4A, EEF1G, SPTAN1, C1orf226, ATF7, EEF1A1, MATN4, HCFC1, PARP4, TPR, CSNK1D, PUF60, ZC3H11A, HSPA8, HSPA6, JUNB, HSPA1B, RPP30, HNRNPU, RPS16, PLRG1, TUBA1C,
RUVBL2, DHX8, SINHCAF, CDHR2, CTNNBL1, PPP6R2, NUMA1, BAG3, SEC24C, RPH3AL, FUBP3, CPSF7, CNOT7, PRPF19, NVL, RPS14, GCN1, IARS1, CNOT3, GTF2IRD2B, PDIA3, USP9X, SEC23A, CSNK2A1, NCKIPSD,
PPP1R13L, CPNE7, FLNA, SEC31A, PYCR3, DNAJA2, CAD, PCBP3, EEF1B2, TUBB4B, SEC16A, LMNA, DDX39A, DDX17, TOPBP1, JUND, YWHAG, VIM, MYPN, RFC2, ATXN7, DSP, CEP170, DNAH5, MAP7,
LSM12, TUBB2A, DARS1, SEC23B, KIF20A, CPD, SNRPD3, HSPA4, HSP90AA1, SPACA7, PKP3, COLGALT1, PKD1L3, PAWR, SPTBN5, DNAJA1
